Organism: Homo sapiens
Source: Enrichr library Rare Diseases AutoRIF Gene Lists
Set type: genes associated with a disease
Resource: https://amp.pharm.mssm.edu/geneshot/

Genes (21):
ARC, ATM, BAD, CAST, CHIA, CIC, COIL, GAL, HP, KY, LARS1, MCC, MR1, NPS, PFAS, POLE, RHO, SPR, TEC, TG, VIP

Gene list: Trochlear dysplasia
